# ST1936

Organism: Homo sapiens
Source: Probes & Drugs

Targets (9):
- ADRA1A (adrenoceptor alpha 1A): biochemical pActivity 6.52
- ADRA1B (adrenoceptor alpha 1B): biochemical pActivity 6.52
- ADRA1D (adrenoceptor alpha 1D): biochemical pActivity 6.52
- ADRA2A (adrenoceptor alpha 2A): biochemical pActivity 6.52
- ADRA2B (adrenoceptor alpha 2B): biochemical pActivity 6.52
- ADRA2C (adrenoceptor alpha 2C): biochemical pActivity 6.52
- HTR2B (5-hydroxytryptamine receptor 2B): biochemical pActivity 6.61
- HTR6 (5-hydroxytryptamine receptor 6): biochemical pActivity 7.35; cellular pActivity 7.4
- HTR7 (5-hydroxytryptamine receptor 7): biochemical pActivity 6.54
